Set: PMC9892830-MOL2-17-261-s002.xlsx-Up Plasma protein-Gene Symbol
Species: Homo sapiens
Database: Enrichr library Rummagene signatures
Study: PMC9892830
Set type: gene sets mined from supplementary tables of open-access papers
Resource: https://rummagene.com/

Labelled up (191):
A1BG, ACTA2, ACTC1, ACTG1, ACTN1, ADH5, AGT, AKAP12, ALDH1B1, ANKIB1, ANTXR2, ANXA6, AOC3, AQP1, ARR3, ATP2B4, BAG2, BAG3, C4A, C4B, C4B_2, CAB39L, CACNA2D1, CALD1, CAMK2G,
CAP2, CAV1, CAVIN1, CAVIN2, CC2D1A, CD109, CFL2, CKB, CMA1, CNN1, COL15A1, COL28A1, COL6A2, COL6A3, CORO1C, COX10, CRYAB, CSRP1, CTSG, DAPK3, DES, DMD, DNAJB4, DPYSL3, DSTN,
DTNA, DUSP3, EHD2, EML1, ENO2, ESD, FERMT2, FLNA, FLNC, FN3K, GAP43, GC, GCC1, GJA1, GLIPR2, GNAO1, GNG12, GPT, GSTM3, H1-0, HEATR3, HP, HPR, HSPA12A, HSPA12B,
HSPA2, HSPB1, HSPB6, ILK, ITGA1, ITGA3, ITGA5, ITGA7, ITGB1, ITGB6, JAK1, LAMA4, LAMA5, LAMB2, LAMC1, LDB3, LDHA, LGALS1, LIMS1, LMOD1, LPP, LRRC8A, MAP1B, MAP3K20, MAP3K4,
MCAM, MICALL1, MINAR1, MXRA7, MYH11, MYL1, MYL6, MYL9, MYLK, MYO1C, NCAM1, NEGR1, NEXN, NIBAN1, NID1, NID2, NLRP1, NOL3, NPEPL1, NUB1, NXN, OGN, OLFML3, PACSIN3, PARVA,
PDLIM3, PDLIM4, PDLIM7, PFKM, PGM5, PKM, PLA2G4A, PLIN4, PLTP, PPP1R12A, PPP1R12B, PRELP, PRKCB, PRNP, PRPH, PYGM, RAB23, RBPMS, RHEB, RRAS, RSU1, RTN4, S100A9, SERPINC1, SERPIND1,
SERPING1, SETD7, SGCD, SGCE, SIAE, SLC28A2, SLMAP, SMARCD1, SMTN, SORBS1, SPON1, SPTAN1, STOM, STON1, STON1-GTF2A1L, STX2, SVIL, SYNM, SYNPO2, TACC2, TAGLN, TGFB1I1, TGFBI, THBS4, TIMP1,
TLN1, TMOD1, TNC, TNS1, TNXA, TNXB, TPM2, TPM3, TPPP, TRIM47, TRIP12, TUBB6, UCHL1, USH1C, VCL, ZYX
